# decreased susceptibility to xenobiotic induced morbidity/mortality

Organism: Mus musculus
Source: Mouse Genome Informatics, Mammalian Phenotype annotations of single-gene genotypes

increase in the amount of a compound foreign to living organisms required to cause death or diseased state

Genes whose perturbation gives this phenotype (37):
- A4galt (alpha 1,4-galactosyltransferase): A4galt<tm1Kfk>/A4galt<tm1Kfk> PMID:16476743
- Ace (angiotensin I converting enzyme): Ace<tm5Keb>/Ace<tm5Keb> PMID:20651228
- Ahr (aryl-hydrocarbon receptor): Ahr<d>/Ahr<d> PMID:6021513; Ahr<d>/Ahr<d> PMID:16291824; Ahr<tm1Gonz>/Ahr<tm1Gonz> PMID:16291824
- Apba3 (amyloid beta precursor protein binding family A member 3): Apba3<tm1.2Ski>/Apba3<tm1.2Ski> PMID:21778228
- Babam1 (BRISC and BRCA1 A complex member 1): Babam1<Gt(IST11207B9)Tigm>/Babam1<Gt(IST11207B9)Tigm> PMID:25636339
- Casp4 (caspase 4, apoptosis-related cysteine peptidase): Casp4<tm1.1Vmd>/Casp4<tm1.1Vmd> PMID:22002608
- Cat (catalase): Cat<b>/Cat<b> PMID:642030
- Ccl2 (C-C motif chemokine ligand 2): Ccl2<tm1Rol>/Ccl2<tm1Rol> PMID:16728728
- Clec4d (C-type lectin domain family 4, member d): Clec4d<tm1.1Shoy>/Clec4d<tm1.1Shoy> PMID:23602766
- Clec4e (C-type lectin domain family 4, member e): Clec4e<tm1Tks>/Clec4e<tm1Tks> PMID:23602766
- Creb3l3 (cAMP responsive element binding protein 3-like 3): Creb3l3<tm1Ktak>/Creb3l3<tm1Ktak> PMID:23409047
- Cyp1a1 (cytochrome P450, family 1, subfamily a, polypeptide 1): Cyp1a1<tm1.1Dwn>/Cyp1a1<tm1.1Dwn> PMID:15094312
- Cyp2e1 (cytochrome P450, family 2, subfamily e, polypeptide 1): Cyp2e1<tm1Gonz>/Cyp2e1<tm1Gonz> PMID:8662637
- Dnase1 (deoxyribonuclease I): Dnase1<tm1Tmo>/Dnase1<tm1Tmo> PMID:15647342
- Drd1 (dopamine receptor D1): Drd1<tm1Jcd>/Drd1<tm1Jcd> PMID:18486343
- Drd2 (dopamine receptor D2): Drd2<tm1Low>/Drd2<tm1Low> PMID:18486343
- Fcer1g (Fc receptor, IgE, high affinity I, gamma polypeptide): Fcer1g<tm1Tks>/Fcer1g<tm1Tks> PMID:23602766
- Fcmr (Fc fragment of IgM receptor): Fcmr<tm1.2Khl>/Fcmr<tm1.2Khl> PMID:21613257
- Gnaz (guanine nucleotide binding protein, alpha z subunit): Gnaz<tm1Iah>/Gnaz<tm1Iah> PMID:15033343; Gnaz<tm1Iah>/Gnaz<+> PMID:15033343
- Il33 (interleukin 33): Il33<tm1Snak>/Il33<tm1Snak> PMID:20937871
- Insr (insulin receptor): Insr<tm1Shs>/Insr<+> PMID:15713666
- Kdm1a (lysine (K)-specific demethylase 1A): Kdm1a<tm1Ebg>/Kdm1a<tm1Ebg> PMID:24735673
- Map3k8 (mitogen-activated protein kinase kinase kinase 8): Map3k8<tm1.2Gkl>/Map3k8<tm1.2Gkl> PMID:23064365
- Mgst2 (microsomal glutathione S-transferase 2): Mgst2<Gt(OST22210)Lex>/Mgst2<Gt(OST22210)Lex> PMID:26656251
- Mmp9 (matrix metallopeptidase 9): Mmp9<tm1Tvu>/Mmp9<tm1Tvu> PMID:16344067
- Mtdh (metadherin): Mtdh<Gt(XB780)Byg>/Mtdh<Gt(XB780)Byg> PMID:24981741
- Npy1r (neuropeptide Y receptor Y1): Npy1r<tm1.1Wpg>/Npy1r<tm1.1Wpg> PMID:16650144
- Oprm1 (opioid receptor, mu 1): Oprm1<tm1Uhl>/Oprm1<tm1Uhl> PMID:11377918; Oprm1<tm1Uhl>/Oprm1<+> PMID:11377918; Oprm1<tm1Loh>/Oprm1<tm1Loh> PMID:9555078; 1 more
- Peli1 (pellino 1): Peli1<tm1Tigm>/Peli1<tm1Tigm> PMID:19734906
- Pik3cb (phosphatidylinositol-4,5-bisphosphate 3-kinase catalytic subunit beta): Pik3cb<tm1.1Jdo>/Pik3cb<tm1.1Jdo> PMID:23706742
- Rassf5 (Ras association (RalGDS/AF-6) domain family member 5): Rassf5<tm1Sblee>/Rassf5<tm1Sblee> PMID:20810663
- Serpine1 (serine (or cysteine) peptidase inhibitor, clade E, member 1): Serpine1<tm1.1Vlp>/Serpine1<tm1.1Vlp> PMID:25799354; Serpine1<tm1Mlg>/Serpine1<tm1Mlg> PMID:25799354
- Slco1b2 (solute carrier organic anion transporter family, member 1b2): Slco1b2<tm1Cdk>/Slco1b2<tm1Cdk> PMID:18296417
- Sostdc1 (sclerostin domain containing 1): Sostdc1<tm1Myan>/Sostdc1<tm1Myan> PMID:16341262
- Tnfrsf14 (tumor necrosis factor receptor superfamily, member 14 (herpesvirus entry mediator)): Tnfrsf14<tm1Csj>/Tnfrsf14<tm1Csj> PMID:21347711
- Tnfrsf1a (tumor necrosis factor receptor superfamily, member 1a): Tnfrsf1a<tm1Blt>/Tnfrsf1a<tm1Blt> PMID:14557383
- Zdhhc9 (zinc finger, DHHC domain containing 9): Zdhhc9<tm1Lex>/Y PMID:26493479

Identifier: MP:0009767
Synonyms: decreased sensitivity to xenobiotic induced morbidity/mortality; increased resistance to xenobiotic induced morbidity/mortality
Parent terms: is a decreased susceptibility to induced morbidity/mortality; is a abnormal xenobiotic induced morbidity/mortality
